GO term: nerve development
Species: Caenorhabditis elegans
Database: Gene Ontology annotations
Description: The process whose specific outcome is the progression of a nerve over time, from its formation to the mature structure.
Identifier: GO:0021675
Parent terms: is a animal gross anatomical part developmental process; part of nervous system development
Child terms with annotated genes: innervation (2)
Aspect: biological process
Evidence codes: IBA biological aspect of ancestor

Genes annotated directly (2):
- dgn-1 (Dystroglycan 1): involved in, IBA
- dgn-2 (Peptidase S72 domain-containing protein): involved in, IBA

Further genes annotated to more specific terms (2):
fsn-1, lect-2
